Organism: Homo sapiens
Source: Probes & Drugs

Targets (7):
- ADRA1A (adrenoceptor alpha 1A): biochemical pActivity 5.62
- ADRA1B (adrenoceptor alpha 1B): biochemical pActivity 5.7
- ADRA1D (adrenoceptor alpha 1D): biochemical pActivity 5.7
- ADRA2A (adrenoceptor alpha 2A): biochemical pActivity 6.4
- ADRA2B (adrenoceptor alpha 2B): biochemical pActivity 6.4
- ADRA2C (adrenoceptor alpha 2C): biochemical pActivity 6.4
- PLD1 (phospholipase D1): cellular pActivity 5.44

Compound: PD124414
